Organism: Caenorhabditis elegans
Source: Gene Ontology annotations
Aspect: biological process
Evidence codes: IMP mutant phenotype

Genes annotated directly (2):
- let-413 (PDZ domain-containing protein;Protein Scribble homolog let-413): involved in, IMP PMID:10878806
- spv-1 (F-BAR domain-containing protein;Spermathecal Physiology Variant): involved in, IMP PMID:26578656

Further genes annotated to more specific terms (3):
- dlg-1 (Disks large homolog 1)
- tbcd-1 (Tubulin-specific chaperone D)
- unc-7 (Innexin;Innexin unc-7)

GO term: cell-cell junction assembly
The aggregation, arrangement and bonding together of a set of components to form a junction between cells.
Identifier: GO:0007043
Synonyms: intercellular junction assembly
Parent terms: is a cell junction assembly; is a cell-cell junction organization
Child terms with annotated genes: gap junction assembly (1); adherens junction assembly (3); apical junction assembly (3); tight junction assembly (1)
